# plus-end specific microtubule depolymerization

Organism: Xenopus laevis
Source: Gene Ontology annotations
Aspect: biological process
Evidence codes: ISS sequence or structural similarity

The removal of tubulin heterodimers from the plus end of a microtubule.

Genes annotated directly (1):
- kif19.S (kinesin family member 19 S homeolog): acts upstream of or within, ISS

Identifier: GO:0070462
Parent terms: is a microtubule depolymerization
